# L-1236

Organism: Homo sapiens
Source: Enrichr library DepMap CRISPR GeneDependency CellLines 2023
Set type: genes whose CRISPR knockout reduces the fitness of a cancer cell line
Resource: https://depmap.org/

Genes (305):
STAC2, MYBL2, PPP6C, SDHAF2, PHC1, CCDC12, RANBP1, ARID2, UNC50, NIPBL, DIDO1, KRT33A, TBC1D10C, RB1CC1, MPV17L2, LARP4, MIMS1, PLEKHN1, CCNB1IP1, LIAS, CTDNEP1, CNOT9, RTRAF, GDF1, H2BC3,
GATAD2A, ZC3H13, MIOS, IRF4, RGPD4, SEC23B, PTAR1, STAT6, YTHDF2, LENG8, PSMG1, FLOT1, LMNB1, UBA6, VCF2, OR4C46, LST1, OR1E2, POLE3, NDUFA2, BET1, HOXD13, VPS8, NSRP1, TADA2B,
NACA2, SLC3A2, YIPF5, OR6C6, DNAJC19, RFK, MZT2A, PCNP, INTS14, VPS53, GTSE1, CHD8, POTEM, COXFA4, FAM228A, OR4N5, UQCR11, H2AC7, ZNF367, EDC4, SEPHS2, SMS, DUXA, SSBP3, RBIS,
ATP5MG, GOLGA6D, CMC1, OR4A5, LGALS9B, CORO1A, KEAP1, PPP1R1A, CFDP1, MMGT1, ID2, NCOR1, TAFAZZIN, FLOT2, MON2, IMMT, UBE2O, THRAP3, SDC1, PDCD6IP, INTS10, MRPL50, EIF4H, KDM8, RNF31,
GET1, NUP188, JMJD6, XIAP, BAP1, VPS54, NPB, COX11, USP17L10, BIRC6, SRRD, C18ORF21, GGNBP2, OTUD5, TAF4, KIF18B, RSRC2, NAA38, TMX2, MARCHF5, ASCC3, C2orf68, AK2, WAC, COA5,
HSP90AB1, LSM14A, CBFB, OR8A1, TSC22D2, TADA1, CD276, MED10, UBR5, PRAMEF20, CHKA, SLC16A1, POLR3D, ZNF273, ZNF91, KLHDC8A, WBP4, CENPP, DNAJA1, TBL1XR1, UBE2G2, NAMPT, ANKRD11, CBX1, PDCD5,
PPCS, MYO1H, NMNAT1, IKZF1, DNLZ, AAAS, USP18, SQLE, CAB39, ZNF593, KCTD5, ATP1B3, H2AC25, ZFC3H1, STEEP1, PRPF39, CHUK, RER1, SUCLA2, JUNB, AMBRA1, NUP58, TNIP1, REV3L, BOLA3,
PRRC2C, NFKB2, EMC6, TGFBRAP1, ATAD5, PRAMEF18, EMC1, RBM33, SHC1, SETD2, KIAA1143, ZW10, UBE2V1, MBTPS2, RPL41, CEP55, CACNB3, NXT1, SLC7A1, H2AC8, SDHB, CDK6, VPS52, EED, ATIC,
RPRD1B, SLC7A5, MICOS10, UMPS, ARPC2, CNOT2, CNN2, EPC1, CSTF2, PNISR, TACC3, KIF22, HNRNPA1, ELF4, RRAGA, TRIR, COG4, WDR83OS, POT1, SDHA, GPS2, CBLL1, GET4, ARMC10, RAB7A,
CCDC74B, FAM50A, SAP130, PYM1, SRRM2, MAP1LC3B, EMC4, NFYA, UBB, APH1A, VPS16, VPS45, FADD, H3-4, SLC25A33, ZDHHC11, IL4R, EXOC2, GTF3C6, NRDC, OR6F1, DCP2, SREBF2, PALB2, SLC25A41,
OR13F1, IMPDH2, VOPP1, MRPS27, RAB1A, VPS29, NDUFA13, FAF2, TAF6L, H3C11, DPY30, FDFT1, AQP2, H2BC26, ZFP36L2, HSD17B12, ADSS2, SH3GL1, IKBKB, CPOX, BARD1, IPPK, TAF1D, RPP25L, LEMD2,
BOD1L1, INHBE, CSDE1, AP2B1, UBAP2L, AGAP9, JAK1, RELB, GART, DHX35, KRTAP4-3, LENG1, IL13RA1, DNAJC14, PEAR1, CIT, RBM5, SNRNP48, RAB18, THOC6, HEXIM1, MT2A, RNF40, CHTOP, IER3IP1,
CEPT1, FPGS, ZC3H4, C3orf38, DLST
